ADAM21 (Homo sapiens): relations recorded in curated interaction databases

ADAM21 interacts with ACTA2 (IntAct/BioGRID) [PMID 28514442, 33961781]; ADAMTS4 (BioGRID) [PMID 33961781]; AMIGO1 (IntAct/BioGRID) [PMID 28514442]; ANKRD46 (IntAct/BioGRID) [PMID 28514442]; APOM (BioGRID) [PMID 33961781]; ASPHD2 (IntAct/BioGRID) [PMID 28514442]; B4GALT3 (BioGRID) [PMID 33961781]; BRICD5 (BioGRID) [PMID 33961781]; BTNL2 (BioGRID) [PMID 33961781]; CANX (IntAct/BioGRID) [PMID 28514442, 33961781]; CCPG1 (IntAct/BioGRID) [PMID 28514442, 33961781]; CD48 (BioGRID) [PMID 33961781]; CDHR4 (BioGRID) [PMID 33961781]; CHSY3 (IntAct/BioGRID) [PMID 28514442, 33961781]; CLEC2B (BioGRID) [PMID 33961781]; CNR2 (IntAct/BioGRID) [PMID 32296183]; CRIPTO (BioGRID) [PMID 33961781]; CST9L (BioGRID) [PMID 33961781]; CTSG (BioGRID) [PMID 33961781]; CYB5D2 (BioGRID) [PMID 33961781]; DHFR2 (IntAct/BioGRID) [PMID 28514442, 33961781]; EGFL7 (IntAct/BioGRID) [PMID 28514442, 33961781]; FGA (BioGRID) [PMID 33961781]; GGH (BioGRID) [PMID 33961781]; GML (BioGRID) [PMID 33961781].
ADAM21 interacts with GNB2 (IntAct/BioGRID) [PMID 28514442]; GOLGA5 (IntAct/BioGRID) [PMID 28514442]; GPC4 (IntAct/BioGRID) [PMID 28514442]; HLA-B (IntAct/BioGRID) [PMID 28514442, 33961781]; HLA-E (BioGRID) [PMID 33961781]; HLA-F (BioGRID) [PMID 33961781]; HLA-G (BioGRID) [PMID 33961781]; HSPA5 (IntAct/BioGRID) [PMID 28514442]; HYOU1 (BioGRID) [PMID 33961781]; ITGB5 (IntAct/BioGRID) [PMID 28514442, 33961781]; KLK15 (BioGRID) [PMID 33961781]; KLK3 (BioGRID) [PMID 33961781]; LCLAT1 (IntAct/BioGRID) [PMID 28514442, 33961781]; LDLRAD1 (BioGRID) [PMID 33961781]; LRFN3 (IntAct/BioGRID) [PMID 28514442, 33961781]; LRP10 (IntAct/BioGRID) [PMID 28514442, 33961781]; LRRC3 (IntAct/BioGRID) [PMID 28514442, 33961781]; LY86 (BioGRID) [PMID 33961781]; LYPD1 (BioGRID) [PMID 33961781]; LYZL1 (BioGRID) [PMID 33961781]; MANF (IntAct/BioGRID) [PMID 28514442, 33961781]; MSTN (BioGRID) [PMID 33961781]; PATE1 (BioGRID) [PMID 33961781]; PCSK1N (IntAct/BioGRID) [PMID 28514442, 33961781]; PDF (IntAct/BioGRID) [PMID 28514442].
ADAM21 interacts with PLXNA2 (IntAct/BioGRID) [PMID 28514442, 33961781]; PLXNB2 (IntAct/BioGRID) [PMID 28514442]; PRG2 (BioGRID) [PMID 33961781]; RLN1 (BioGRID) [PMID 33961781]; SCGB1D1 (IntAct/BioGRID) [PMID 28514442, 33961781]; SFTPC (BioGRID) [PMID 33961781]; SGTA (IntAct/BioGRID) [PMID 32296183]; SIRPD (BioGRID) [PMID 33961781]; SLURP1 (BioGRID) [PMID 33961781]; TMEM39A (BioGRID) [PMID 33961781]; TMEM87A (BioGRID) [PMID 33961781]; VEGFB (IntAct/BioGRID) [PMID 28514442, 33961781].